# maturity-onset diabetes of the young type 8

Organism: Rattus norvegicus
Source: Rat Genome Database disease ontology annotations
Evidence codes: ISO sequence orthology

A maturity-onset diabetes of the young that has material basis in frameshift deletions in the variable number of tandem repeats of the CEL gene om chromosome 9q34.13.

Genes annotated directly (1):
- Cel (carboxyl ester lipase): ISO from CTD; ISO from OMIM; ISO from ClinVar PMID:16369531

Identifier: DOID:0111105
Synonyms: CEL-RELATED DISORDER; diabetes and pancreatic exocrine; diabetes and pancreatic exocrine dysfunction; Diabetes-Pancreatic Exocrine Dysfunction Syndrome; DPED; maturity-onset diabetes of the young type 8 with exocrine dysfunction
Parent terms: is a maturity-onset diabetes of the young
